# adenosine nucleosidase activity

Organism: Caenorhabditis elegans
Source: Gene Ontology annotations
Aspect: molecular function
Evidence codes: EXP inferred from experiment; IDA direct assay; IEA electronic annotation

Catalysis of the reaction: adenosine + H2O = D-ribose + adenine.

Genes annotated directly (1):
- Y43F8C.13 (Nucleoside hydrolase): enables, EXP PMID:12777783; IDA PMID:28218438; IEA

Identifier: GO:0047622
Parent terms: is a purine nucleosidase activity
